# MYCNOS (MYCN opposite strand)

Organism: Homo sapiens
Source: LncTarD

Positively regulated targets (1):
- PREX2 (phosphatidylinositol-3,4,5-trisphosphate dependent Rac exchange factor 2): Hepatocellular carcinoma, ceRNA(miR-340), cancer progression(+);cell proliferation(+);apoptosis process(-); PMID 31776854
